Organism: Homo sapiens
Source: Harmonizome dataset COMPARTMENTS Text-mining Protein Localization Evidence Scores
Set type: cellular component
Association: protein-cellular component associations from automated text-mining of biomedical literature
Measurement: association by text-mining

Genes (16):
BAZ1B, SMARCA5, WIPF2, MYBBP1A, EYA3, EYA1, MYH1, SIRT7, MCPH1, DEK, H2AX, DDX21, UBTF, KAT2B, DDX19B, PCNA

Gene set: wich complex
An ISWI complex that contains an ATPase subunit of the ISWI family (specifically SNF2H in mammals, which contain two ISWI homologs) and WSTF (Williams Syndrome Transcription Factor). WICH plays roles in regulation of RNAP I and III transcription and in DNA replication and repair. (Gene Ontology, GO_0090535)
